Organism: Homo sapiens
Source: TransmiR v3, literature

Activated microRNAs (5):
- hsa-mir-301a: PMID 26460070
- hsa-mir-199a-2: PMID 25389292, 25876995
- hsa-mir-200c: PMID 22100809
- hsa-mir-214: PMID 25876995, 25389292
- hsa-mir-454: PMID 26460070

Regulated microRNAs, direction not stated (1):
- hsa-mir-107: PMID 25522185

Transcription factor: PPARA (peroxisome proliferator activated receptor alpha)
